E2F4 (part 3 of 4)
Homo sapiens, Harmonizome dataset ENCODE Transcription Factor Targets

E2F transcription factor 4, p107/p130-binding. The protein encoded by this gene is a member of the E2F family of transcription factors. The E2F family plays a crucial role in the control of cell cycle and action of tumor suppressor proteins and is also a target of the transforming proteins of small DNA tumor viruses. The E2F proteins contain several evolutionally conserved domains found in most members of the family. These domains include a DNA binding domain, a dimerization domain which determines interaction with the differentiation regulated transcription factor proteins (DP), a transactivation domain enriched in acidic amino acids, and a tumor suppressor protein association domain which is embedded within the transactivation domain. This protein binds to all three of the tumor suppressor proteins pRB, p107 and p130, but with higher affinity to the last two. It plays an important role in the suppression of proliferation-associated genes, and its gene mutation and increased expression may be associated with human cancer. [provided by RefSeq, Jul 2008] (NCBI Entrez Gene Database, 1874)

Link: http://www.ncbi.nlm.nih.gov/gene/1874
Set type: transcription factor
Association: target gene-transcription factor associations by binding of transcription factor near transcription start site of gene
Measurement: transcription factor DNA-binding by ChIP-seq

Genes, continued:
OXCT1, ANXA4, RHPN2, SETD4, CLDN1, INO80E, GDAP1, SLPI, NEURL2, ADAMTSL3, CASTOR3P, IER3IP1, KRTAP4-3, RXFP1, GTF2B, FAM149B1, RPP25, HSPA9, SDHB, FAM78A, PAXX, CTNS, PRPH, ABHD14A, GLCCI1,
ERCC5, MYO19, MRPL20, C1GALT1C1, NUP42, CXCL1, MIR567, PCNP, IKBKE, CCHCR1, MTHFR, LOC100133091, MST1R, SMC5, PJVK, SCLT1, LRRC1, AMIGO2, H4C14, PPIF, PPP1R15B, ACBD4, NUSAP1, CCDC163, NHLRC2,
EIF1AD, MIR4323, PTBP3, BCAT2, PRR14, MARCHF1, KIZ, ENTPD6, H2AC25, DNASE1, CTU1, LINC00473, EIF3E, ALG2, SCYL2, SPEN-AS1, SLC1A4, EID1, CYP26B1, KRT6C, CCT6A2P, ITGB1BP2, ATP13A3, FAM135A, RASSF8,
ANKFY1, ADGRB3, DCP1A, NDUFAB1, LPIN2, FKBP15, BRWD3, ERF, CWF19L2, NFKBID, SENP8, API5, CAP1, FAM13B, CUL7, CHAC2, RBM41, MIR3917, H3C13, MEFV, PPBP, MIR769, RPS10, ATP6V0E2, CASC3,
CCDC71L, REX1BD, SLC36A1, GJC1, DDAH1, ARSH, METTL2B, MIR632, PIGG, OXLD1, PRIM1, MEF2A, ARIH1, PTEN, HIRIP3, CCBE1, ERC1, MTRNR2L2, GNG11, CFAP43, LINC03040, NUP37, BUD31, IRGM, MIR3143,
MPZL2, NEDD1, MIR4309, SAMHD1, PC, CHCHD2, CDC26, PRR7, NLRP14, FNDC3A, PDIK1L, FUCA2, SCRT1, DCTN1, EXD2, KRT16, ARHGAP20, KANK4, CYSRT1, PPRC1, GLB1L, MAP7D1, CSDE1, CEP192, RAPGEFL1,
DAPP1, DSC1, ASH2L, FAM169A, PCDHAC1, EEF1G, CD58, PDCD5, CCDC83, LOC286059, PHF12, PKIG, DPH6, MAN2A1, MITF, DIS3L2, MGAT4B, NBN, SLC6A6, PCNX2, NPC2, MYO5A, PKD2, CCDC112, SLC7A6OS,
KXD1, FIBCD1, GSR, DEPDC7, RASL11B, GUCY1B1, GADD45GIP1, MAMLD1, GGT7, CAD, CCDC70, SCN3A, CA3, LNPK, CENPK, DAP3, SAMD10, HNF1A-AS1, PSMB10, ARHGAP22, DPF3, CEMIP, ELMO2, IPPK, FAM216A,
LUC7L2, RILP, PPCDC, PPP2R5D, BCL9L, CACYBP, MRGBP, CHURC1, KLHL42, SLC37A4, ETV5, SMYD4, NAP1L4, SNHG9, E2F6, CUL4A, METTL3, MED12L, DNAJC28, NFYA, CADPS2, EMC1, CCDC117, KCTD18, ADAM28,
CAT, LINC00851, RASSF9, CLDND1, SMAD6, EXOSC8, ASIC3, JUP, CSPP1, SIX1, RTCA, ARPC5, COX18, LMTK2, MAP3K3, EIF4A2, MESD, SELENOO, ANKS1B, RHNO1, PET100, SEC23IP, EMP2, EMD, CYB561D1,
FBXO17, SERINC3, ENO1, KDM2B, ROS1, CISD2, SCN4A, PTDSS2, MTBP, ALDH1A2, CARHSP1, MIR4513, SLC39A8, CTSO, CCDC78, RAB39A, CDK5R2, MIR203A, DPY19L2P2, MBP, COA5, SDHAF3, ANXA5, PDLIM4, ORC4,
HERC3, FOXD2, HYCC1, CLCA4, MGME1, FBXW4, FAM168A, HINT3, ENOX1, FGF13, ABCD3, LINC01550, COPE, EPPIN, HSD17B2, GLUL, LMNTD1, FRAT1, LOC100507389, ATXN2L, OGDH, PEX13, BMPR1B, GPN1, ALDH5A1,
EPB41, FLJ37035, LY86, MRPS18C, PSMD3, FAM53C, FHOD1, DGAT2, COMMD4, PAXIP1, CREB5, PTMS, ATP9A, ALCAM, KCTD9, ABRACL, DDA1, FNDC8, ACOT13, ERN1, SELENBP1, MRPL50, DCAF17, BCDIN3D, LRIG2,
PRKRA, LINC03042, PKN1, ITPRIP, RNF113A, ILRUN, LOH12CR2, PKD1, SH3YL1, CFAP276, RNF126, IFFO2, CARS2, BBS7, DIDO1, SNORD31, GABPB2, RAPGEF6, NOXA1, IFRD1, NOA1, P2RX5, MTA2, NOP16, FBXW5,
ARID5A, ADGRF4, LDLRAD1, SMAD4, COQ6, DPY19L4, LOC646762, DGAT1, ABCC5, LOC439994, PROSER1, PSTPIP2, PPWD1, IL12A, CD274, CCNY, MRPL3, SLIT3, FOXRED2, PLEKHA4, PRMT7, MSRA, RING1, RPF1, CACNA1G,
EPS8, ATRIP, MIR574, FBXL6, IRF3, SLC22A5, FAM53B, H1-0, ARHGAP27P1, RARS2, SNORD115-45, ARHGAP21, RCOR1, ASPHD2, NCSTN, ING1, DGCR8, COIL, EPHB1, LRP3, SAFB, AFG1L, AP2B1, ANKAR, NIF3L1,
QDPR, MMP11, DRC8, BCL7B, ANLN, MAGI3, PKP3, PDS5B, KIF20B, SLC26A4, BRD8, MIR34B, LOC100133461, ARHGEF16, KCTD6, ADH7, SNORD58A, GLS2, CHPF, SLC36A2, MAP9, ITGBL1, CEP104, CXCL10, AP4E1,
DFFA, KIAA1586, SLC75A1, SEMA5A, FRAT2, FIZ1, RMND5A, BRCA1, MTIF2, RUMY4, KLC3, SARS2, RNF168, SETD6, LRRC8C-DT, RAI14, SNORD18B, BRD10, MPPE1, RAP1GDS1, NCOA3, INO80B-WBP1, GTF2H2C_2, SH3TC1, FUT2BP,
RNASEH1, MYL12A, CAMK2G, MFAP3L, HAUS1, HMOX1, CA5BP1, EIF2A, HSF2BP, MRPL19, ERCC4, BRPF3, BTBD9, BMS1P4, PIK3CB, DPYD, PPP1R12B, PKIA, RPL29, SLC9A4, DPH2, IPO13, NKAPP1, CLIP4, GRINA,
LOC100506469, CFDP1, PITX1, ERMN, AGPAT5, LRRC66, KLHL32, NUP35, JAGN1, RAB22A, PSD, KCNQ5, AK1, MIR3193, SETX, JMJD7, NIBAN1, LGALS1, HTR5A, RABGAP1L, NAIF1, HOOK3, CDCA4, AREL1, CCNI,
RNPEPL1, KIAA0319L, CAAP1, CELF1, NAA25, GRHPR, CCDC177, RABGGTA, EIF2B5, SLC7A8, SMAD3, GH2, JAK2, POLH, ROPN1L, IFI30, FRZB, CYFIP1, SERPINB8, MRPS18B, HELQ, ABT1, H3P6, SKIDA1, NICOL1,
PDIA4, EIF2B2, NNT, C9orf85, MIR542, FAAP24, KCTD12, DNAJC25, LOC154761, SEC14L5, RNF150, ATG4C, MTMR9LP, GRPEL1, ACSL5, SLC60A2, PLK4, PRP4K, CSRP2, DMPK, LYPD1, SLC25A5-AS1, MIS18A, GJB3, NR2C2AP,
DCDC1, KTI12, MICAL2, DHX35, MRPL53, PHGDH, B3GALT6, PABIR3, SMARCC2, BRMS1, MORF4L2, CECR7, LRATD1, LRRC24, IMP3, IGF2-AS, PCDH9, FAM221B, HPS6, IRGQ, CBX3P2, NMD3, HYMAI, COQ10B, EEF1B2,
ESPNL, CCAR2, BEAN1, POLQ, GGT5, MTRF1, DMP1, SLC35E4, H2AC19, LATS1, PRR23C, CAPZB, SCLY, CASK, FAM66B, KIAA1328, IL1R2, PHIP, FBXO34, GALNT1, BTG2, LRRTM3, KMT5A, CALCRL, BAG2,
KLHDC10, RALGAPA1, CFAP57, EDEM3, DVL1, SPRING1, RILPL2, MAP2K3, SMIM15, PLXNB2, NOP10, AAK1, CES4A, WASHC5, RPSAP52, RPL26L1, EXOC7, RPL5, SAFB2, MIR3913-2, SLC27A1, PLSCR3, IL6ST, FGF23, RP2,
CENPB, MIRLET7G, COLGALT1, HMGA1, COPRS, CPPED1, CXADR, RPS19, CENPN, PEX39, ANKS6, CA12, AREG, RABL6, LOC63930, SNORA17B, GNG7, CDC73, H3C8, NDUFA10, BICC1, DDHD2, PKN3, MYO1E, SERINC1,
EYA3, FTSJ1, MTERF3, OR51A4, SIRT7, NEXN, RRM2B, MRPL42, ORMDL3, LLGL1, SLF1, AJM1, PHACTR4, MIR3190, CEBPA, AVPR1A, MIR4687, PPP1CC, C1orf21, NEO1, ARRDC4, IFNAR1, ERICH6, PTPN4, FAR1,
GLT8D1, GCC2, PRRG2, FLI1, LRRIQ3, CORO7, MRM3, SMURF2, AEBP1, NDUFS5, SLC18A1, FBXO40, SLIRP, LRRC26, RDH11, OLFML2B, LOC389765, LY6K, KAT6A, CUL3, MIR21, AP1B1, MIR639, HACL2, LRP10,
RNF13, SHARPIN, NFYB, UTP25, EXPH5, CADM3, LOC100130691, C1orf115, PIM1, DBP, SEC22A, CELSR2, LINC00307, CDHR2, OXA1L, PRMT3, RPLP2, PPIE, CTBS, ERVMER34-1, ADGRE5, CNOT11, RGL1, NDUFB8, AKR7A2,
SEC24B, OCRL, PIK3R3, NFE2L3, CDIP1, ERGIC2, NUDT7, OR10S1, MIER1, BRMS1L, INTS11, NPDC1, BTBD3, PABPC1, BRD4, M6PR, PHF11, HEMK1, ABHD5, SCNN1G, RUMY1, PTGS2, COX10, SNORA14B, MC5R,
LRRC37A3, AK5, ASB8, RBM47, PEBP1, COA6, PHPT1, NRSN1, RCCD1, OR2A14, MIR4273, RNF10, TENT4B, PRIMA1, IL10RA, MIR3122, MCPH1, EDC3, LSM2, GEM, ATL2, DTX3L, FZD3, CCDC62, SELENOM,
RNF41, ELMOD2, FMNL3, FBLN7, DNAJC3, METRN, SEPTIN10, SNORD114-28, PSMC5, LOC100128993, DPY19L2P1, MEP1B, RBMS3, SERF2, BRD1, ALDH3B1, DGKE, CROT, RBPJL, CARS1, FUNDC2, LOC148413, MYH16, MIR3926-1, AVEN,
OFD1, RAB11FIP3, MGAT4A, MTERF2, SH2B1, GPRIN3, VMA22, NEIL3, CCDC171, NDFIP2, PPFIA3, CCDC169-SOHLH2, BAG5, HERC1, ESS2, CHCHD1, CMTM4, INSIG1, DNMT1, APLN, ARF4, CST9, NKRF, CCDC138, SERPINE1,
SIRPB2, PIP4K2B, DUSP23, SCNN1D, SLC71A3P, SLC38A7, MIR675, SERHL2, FCSK, FANCD2, RAB27A, RHBDF1, RGS10, BUB1, ASNSD1, PMS2P1, ALS2CL, NWD1, PFDN6, RHBDL2, ATP2A3, LRRC47, H2BC12, CNKSR3, LRRFIP2,
NEBL, PPP3CA-DT, CACTIN-AS1, COX5A, BNIP3, EXOC3L1, PDE11A, SEC23B, PHOSPHO2-KLHL23, R3HDM2, FOXN4, LPAR5, IKZF3, PRICKLE1, KCTD15, ANKRD13C, PTPRU, DCTN6, NFIL3, GPKOW, ISL2, H19, PTDSS1, RWDD1, GTF2I,
RNGTT, NAGPA, LNX1, PXYLP1, KHDC1, EFL1, ELAPOR1, CRYBG1, ITGA4, ABHD6, RPL23, FLJ21408, SNORD114-30, MIR548A1, SLITRK5, JAG2, DOK1, KDM5A, MYOZ3, S100A11, ITPR3, LSR, MPDU1, BBS1, MYBPC2,
AMOTL1, LOC646813, SNORD79, PPP2R1A, ELMOD3, CDKN2C, DCK, SLC7A5P1, MIR4426, PDIA6, DOLK, FKBPL, DOCK4, EXOC5, DGCR6L, IRF6, C3orf62, GMNC, BRD2, FYN, H1-10-AS1, KLHL9, GNG4, ADAMTS14, EMC3,
PSMB6, SMARCA5, KANSL2, CLSTN1, NKX3-2, ACSF3, PLD2, GPN2, NPEPPS, ATP6V0B, PFDN1, GTF2A2, AGTPBP1, MRPL1, SHC1, DDX3X, SLC25A36, C3orf22, RFC2, RTBDN, NKX1-2, DPP9, MINDY3, HECTD1, MATCAP1,
B2M, NFKBIL1, LINC00460, ACTL7A, MGA, TAFA2, MIR744, SLC7A1, CPNE5, CDK12, NPPC, RPL26, MIR5100, SIX5, ERCC2, HCST, HPDL, ARL1, RAP1A, DOCK9, MAPK11, MED6, ELOVL1, NAA10, APOC1,
CCR1, EMP3, GID8, BLOC1S3, POLD2, NSRP1, SNORA31, TENT2, EMC7, SFPQ, EZH2, ESYT1, SIVA1, NADK2, ROR2, MAP2, RALB, CCDC43, MIR4716, LAGE3, PDZD7, HSP90B1, CCDC14, H1-4, MPI,
DESI2, CFI, PARP14, ERI3, LOC100130093, EMG1, COX6C, NXNL2, AK3, PNO1, PTPN7, KHDC4, LINC01551, ANGPTL5, LRFN3, RFPL2, SNAI1, IFNAR2, GORASP1, EFCAB7, ADPGK, LSMEM1, CERCAM, DYM, AARD,
LRIT3, SLC43A2, ATAD2B, ATXN7, NOC2L, SIAH1, SHOX2, NUCLEOLIN, EBPL, MTHFD1, HNRNPA3, RXRA, SLC35D1, BCL11A, DOT1L, PLIN1, RNASEH2C, PSMD7, GNAS-AS1, PCM1, KANK2, RUNDC3B, INIP, LRR1, MFSD1,
FFAR1, SNORD72, PKMYT1, CSMD3, PLOD1, BTBD1, ALG14, PIP4K2A, ANGPTL6, COX8A, C1QL1, BOLA3, MYO1C, SELENOP, LOC100288637, RASSF7, POT1, MIR4652, CHDH, RETREG1, PRKAR2B, CDK5RAP1, CEP41, NSMAF, GRB14,
PIGB, PIGL, FKBP5, NOL9, MACROH2A2, KRI1, EXOG, SBNO1, ALDH7A1, RPL35A, ASB2, MAFG, COA1, GALK1, PNKD, LOC441242, KLHL12, FSTL5, SLCO4C1, LYAR, MIRLET7F1, KATNIP, ALKBH5, ZBED11, IQCH,
MGC72080, CDK13, KDM4C, RBM48, ANGEL1, MOB1B, CBX6, CNBP, RNF103-CHMP3, CCDC69, SLC6A17, NOL3, ORC6, CEP20, BBS5, CD83, A2M, ASRGL1, SH2D2A, CHAF1B, SNF8, CINP, MAN2C1, SDC3, MAP2K2,
PPP3CC, LRRC57, ARPC4-TTLL3, RBBP9, RABEPK, RPL39, LRRK2, IAH1, FAM167B, GSTM2P1, NDUFAF4, MARCKSL1, CORO1B, DYRK4, COQ10A, CDC20B, POLR1C, KDM4A, ILKAP, NIPAL3, IGF2BP3, VPS50, DTYMK, C16orf90, LINC00265,
EEFSEC, EDN1, CARD8, SLC7A11, REL, EFHD1, DNAJC25-GNG10, LOC728613, SCP2, MRPL24, GUF1, RGCC, LOC100132352, CASKIN2, EIF2S1, NLE1, SHC3, HTR1D, OAZ3, PSME2, MIR647, MRPS31, MAP3K9, NUDT5, MEA1,
NEK7, DISC1, RAB3C, KIDINS220, NRDE2, MTHFSD, NLRX1, CEP63, LOC344967, LEMD3, ITPKB, JADE2, H1-2, PAIP1, KANSL1L, FTSJ3, FBXO21, MPC1, RNF152, ATP1A2, CADM2, DTD1, ENPP5, MXD3, CACUL1,
POC1B-GALNT4, HECW1, AARS2, FILIP1L, CCDC134, LOC100288842, BTAF1, MIR4787, SLC30A4, RAB11FIP5, S100A13, IRAK2, EHD1, P2RX3, EIF3F, PHF7, SLC16A3, PNMA1, KIF20A, RBM4B, ABCA12, HAUS4, PFAS, SIRT6, GPR137C,
MYNN, NRARP, ARL3, EXOC2, CTNNA3, RBL1, MED27, COA3, GTSE1, PATJ, GATAD1, RPP25L, GEMIN4, HHAT, FRMD3, B4GALT1, CYREN, CLN5, NOL4L, SFMBT1, MDGA1, RPS3, IGSF1, FRY, C8orf74,
LOC643770, PRKD2, PLEKHB2, SGSM2, KRT7, FAM24B-CUZD1, CIT, BBS4, RANBP17, TRMT9B, HNRNPDL, YWHAH-AS1, ACYP1, GLIS3, IFNE, CTU2, RNF130, SMIM11, PINLYP, SAXO6, FAM199X, HSPA8, ASB3, DBR1, SMG6,
CEP164, CCDC91, FHIP1B, KLHL40, KYAT3, AK2, MT1B, COPS6, MTFR2, DDX21, GBA1LP, HIVEP1, GABARAPL1, LARP4B, PLAG1, IMPA2, MCUR1, RASAL2, IMPACT, PKNOX1, CBFA2T2, SLC4A11, LOC100131655, RHBG, PRADC1,
AP3B2, MIR1181, MIR1471, MORN4, DENND10P1, FAM86HP, CENPH, MYCL, DUSP3, FAM91A1, MRPL47, HM13, BACH2, PGAP2, HARS2, HOXC8, LOC283194, MMP17, IQCB1, DLX1, LHCGR, NXPE3, RPS15A, PRKD1, CHRNA9,
KCNK13, JAK3, KPNB1, DDX19A, EIF4B, KARS1, EIF5A2, LHFPL6, ACADS, SMG1, SGPL1, MED24, CMTM7, IL24, PNPLA4, PEX3, NBR1, SNORD59A, DUSP19, KCNQ1OT1, PRAF2, NBR2, PLP2, CCDC42, CCDC146,
AKAP11, NCK2, IL20RB, CCPG1, SAMD8, SFR1, GOLGB1, OTUB1, RSRP1, HIF1A, COPA, ANKRD44, NAA80, EDEM2, NMT1, CHST12, PSMC6, C6orf62, LOC100294362, ENHO, MIR9-1, PCDH1, AP5S1, SCN3B, SNORA3A,
GTPBP2, MIR1248, CA2, MAN1C1, RAB9A, LSM7, RPS6KA4, ENGASE, MIER3, GMPPB, METTL4, NFAT5, FUS, EPHA1, EIF2D, AP3S1, SEC24A, CARINH, CENPO, RNASEH2A, AGO1, COMT, CORO2A, MYBL1, LOC100506422,
BCL2L10, PSME3, SLC2A1, PLRG1, GAR1, LY6E-DT, KCTD16, MIR4483, PRDM11, MARCHF7, ALG10, ARRDC1-AS1, RRP9, CCNYL1, FERD3L, CAP2, LAMTOR2, HUWE1, FRYL, LFNG, ID4, GSDME, OXTR, MDH2, MAT1A,
KATNBL1, POU6F1, SMARCD3, C6orf132, RNF214, FBXL14, RFX2, PHF8, LSG1, KRT17, DLST, PCOTH, KIAA0040, KIF1C, BNIP3L, MIR153-1, SIRAL2, ITM2B, GBA2, DNAL4, NEB, POLD1, KANSL3, KBTBD12, HEMK2,
CCDC158, KIF5B, FAM222A, MIMS2, LMAN2L, CEBPG, MIR15B, ADRB1, IL27RA, PRPF4, NCKIPSD, GPRIN1, AFM, BPHL, SHF, GLS, GTF3C5, ELF3, BRD3OS, LINC00442, G6PD, ATP5MF, GEMIN7, PTPRJ, HPF1,
CHN2, MIF, SLC39A3, CAMTA2, SMURF1, KLF1, RNASE4, LINC00597, MACIR, B4GALT6, ANXA7, TMEM250, REXO1, RGS9BP, FAHD2A, NSD1, RPL41, MIR1305, ADAM22, COG4, MYB, WASHC3, OSCAR, MEGF9, BCL6B,
KRABD4, C1orf198, INE1, PFDN4, MIR3671, HTRA1, LRPPRC, SELENOH, GCFC2, KISS1R, KLF16, PTPRS, ENTR1, MED29, KCNN4, PFKFB2, NOM1, NREP, PLK1, HMG20A, ABHD1, HILPDA, MTCL1, NKX2-5, KIRREL1,
HOTAIRM1, MIR3199-2, AP3M2, SLC4A1AP, PPP6R3, LRP8, DLEU2, ADAM9, HOXC11, FAM131A, RERE, MAD2L1BP, PDP2, A4GALT, RPL37A, PAX5, DPH5, CCDC92, KRTAP20-4, RALGPS1, HTT, SEPTIN7P2, BUB3, PXN, MINPP1,
ALDH9A1, ANKRD20A3P, RHOV, OVOL2, PTPRK, POU2AF1, ARHGAP24, AGTRAP, PNPLA3, EFNB2, CDADC1, MAP2K5, HECA, MORC3, NFE2, CUL9, LUZP2, OR5M3, ADAMTS15, IGSF6, BIN1, ROCK1P1, MIR4519, ALKBH1, DLEU2L,
MTG2, PPP2R3B, RBAK-RBAKDN, KLHL18, IGF2BP1, GDNF, CRYBB2P1, OR2T6, CCNH, C19orf47, DDX49, INVS, OR6C4, ATAD2, LACTB2, APRT, HSPA2, OR5B2, DNAJC19, MIR3654, PARPBP, PAPLN, CYB5R3, SIK3, LSM5,
LYRM1, APAF1, NDUFB1, EHMT1, SAP130, MOCS3, APPL1, FAXC, NPL, RPS27A, KCNS3, LAT2, METTL25, MAPK12, GGH, SF3A3, AKIRIN2, CFAP410, RETSAT, OARD1, PMS2, LURAP1, MT1X, PIH1D2, KCTD10,
BCL2A1, ADAMTS3, CRH, ITGB5, DUSP11, LETMD1, EPHA5, MGST2, PRUNE2, STEEP1, MIRLET7A1, CSF2RB, ERICH6B, FDX1, HNRNPA1L2, GPER1, PFKM, C12orf57, MTUS1, ETV7, IFI35, KLHL2, PARS2, BMAL2, HSD11B1L,
ABHD17C, BTBD6, MRPS28, CDC42SE1, L3HYPDH, LOC100130417, ARSD, EPB41L4A-AS1, TASOR, IL7, AFP, HACE1, CHRNA5, CPEB4, RNASEH2B, MAPK7, MICALL2, ADRM1, HMG20B, PRKCZ, CCDC102A, SLC46A1, RAB38, GCSAM, PCDH7,
IFT74, C2CD3, MKNK2, RPL13, NISCH, HMGB2, CIP2A, KCTD14, LENG9, LOC642846, RASEF, LOC283332, TLCD3A, ASPM, CYP4V2, IREB2, KIF22, PROX1, FGFBP3, NDUFB7, LOC100131347, GNG3, SLIT2, MYSM1, ERP44,
METTL21C, LIN28B, GMPS, PXT1, ABITRAM, SLIRP-OT1, CALR3, AGRN, ALMS1, OR8J1, RNF207, IL17RB, C1QL4, SMG8, C8orf33, FOXJ3, MDH1, BAZ2B, CLK1, AIRIM, FOXH1, SLC33A1, CTDNEP1, H2BC18, MRPL21,
SLBP, DDX1, RALA, NOP56, FSCN1, ATP5PB, COL4A6, ZNG1A, LOC100270746, MYPOP, GTSE1-DT, DDX11L2, AMD1, AIDA, FBXL4, OPA3, FBXO42, KLRG1, LMLN, GART, SEPTIN7P9, GUCY1A2, OXSR1, ACVR1C, GPC6,
GAPVD1, AGPAT3, BABAM2, AATF, GDPD1, IFIT5, NFKB2, SNORD56, LMBRD2, HMGN5, LAMA4, CCT6A3P, COX19, LOC728730, MRGPRX2, MIR3924, ENTPD3-AS1, ISCU, FZR1, DDIAS, LMOD1, MIR4488, MAP3K10, CA14, AK9,
LOC100287036, RIC8B, RARG, NME6, DDX60, FGG, LIMD1, GLTP, MIR663B, NR1H3, RABAC1, ARHGEF37, LACTBL1, EZH1, FAM8A1, RAP2B, CCNB1IP1, MEIS2, IRAG1-AS1, ERO1A, CIB1, NAPG, EVI2B, SLC17A5, MIR4802,
IZUMO4, C19orf48P, FBXL20, TNFRSF10A-DT, JTB, ISG15, ELAVL3, SLC2A4, CHMP3, CLCA2, GNL3, RBMXL1, MIR148B, NIFK, RSBN1L, B3GNT5, KIAA0753, GNPTAB, ACADM, IMPA1, PTBP1, ABCA1, CIAO3, RPL8, LINC00158,
PLA2G2E, NSUN6, B3GNT4, CCNL1, CEP135, PSPC1, HTT-AS, DLX3, PGD, EPOR, AVPI1, SERPINA1, DNAJB9, FLNB, MIR22, GPS1, POLR2H, ARMCX5-GPRASP2, PLSCR1, POR, PARD3B, PTPRT, PI4KA, MIR548A2, LOC374443,
LUZP6, KCTD11, HINT1, CYFIP2, NPHP4, B3GAT3, SMC1B, CREBL2, PITPNC1, FAM89A, RPL39L, RREB1, SLC29A3, MIR384, BRI3BP, MYBBP1A, CRBN, SEC22B, MAFF, KATNAL1, NELFA, ADAMTS19, SIRT4, CDC37L1, HEXD,
AMPD2, GPD2, CFAP221, PLPPR4, ANAPC5, NUAK2, NXPH1, CPS1, C15orf61, BBLN, ARHGEF9, METAP1, SFT2D2, ARHGAP35, ADRB3, MTCH2, IGBP1, C5orf58, CLEC16A, FH, GORAB, MAN1A2, CHMP4C, KCNQ3, OLFML3,
MIR561, CTSH, RAB7A, CCDC122, NET1, DPM1, DPYSL2, SF3B3, NOL12, LOC400620, RITA1, PRDX5, SBF2, DMTF1, ANAPC1, LOC729950, SCML2, KDF1, SERINC5, ANKRD18DP, KPNA3, ARHGAP1, SLC50A1, SMIM10, IRAK3,
BLOC1S6, LINC00229, CEP89, SLC10A3, CSAD, CCND1, HNRNPLL, ATP13A1, GPR153, LYZL2, GSTO2, RIDA, RBM26-AS1, C8orf44, ABCA5, RPS9, SLFN11, MCRIP2, KBTBD3, APOA1, MAK16, RELL1, MMP13, CCNP, ENO2,
PADI2, SLC19A2, DONSON, OR1L4, GPR82, PDXK, NATD1, CAPN15, KRT86, CAVIN1, ABLIM2, SMG9, MNMIP1, ANKRD11, ANTXR1, SMIM20, LINC00221, ALDOA, RPL23P8, RAB33B, CIAO1, BCCIP, PPP4R1L, ANKRD16, MECR,
LRRC42, MYLK, KLF11, HES3, LINC02716, ATP6V0CP3, IMP4, COMMD8, PPA1, MYH9, LOC113230, ANKS3, PMEPA1, RASGEF1B, NFATC4, HMGCL, PRDM15, MELK, GALNT18, RAB18, BRF2, SLC67A2, FHIP2A, NAF1, RAPGEF3,
COMTD1, LRRC15, PWWP2B, MYO1F, OPA1, MOB4, ALG3, SLC25A14, ATP2B4, METTL13, CARD8-AS1, PTGER2, MCL1, PGAP1, RGS20, NSUN5, MIR29A, DET1, LZTFL1, FCHSD2, ELF1, ARID5B, HPS1, ROCK1, SH3GL1,
PSMA3, H4C11, DROSHA, KRCC1, KIAA1143, DUSP10, NAA50, DEDD, IFITM1, NTN4, POC1B, PCBP1-AS1, ELP5, MRPL13, PHF1, MTCP1, RFXANK, OPHN1, ROBO2, DNAJC5B, MAB21L3, RNF144B, SMARCB1, RHOF, IL23R,
DMAC2L, MIR4505, ESD, LIPH, ETFBKMT, CFAP144, RNF151, HELZ2, NPAT, ACTR6, HAAO, MED8, DDX6, MORF4L1, CALM2, RNF2, LOC646626, REXO4, NRN1L, FFAR4, HDHD2, ROBO3, GPR3, RAVER2, TAFA1,
ANKRD22, NDUFAF3, ARNT, MIR611, L3MBTL3, COL1A1, ARSB, DNM3, SERINC4, CISD1, SLCO4A1, LOC100288069, MARVELD3, APMAP, NUP205, SLC19A1, INPP5A, POU2F2, SCAF1, PHETA1, GPATCH4, SLC25A10, PIAS3, ADAMTS4, ACTL6B,
CASP9, MAPDA, MIMS1, GFI1, FCHO2, CEP68, DAB2, MRPS35, PRMT2IP, ING3, NUDT12, MRPL2, PGAM1, FGF14-IT1, MIR4500HG, INPP1, N4BP2, C1S, PLEKHM2, ADGRG3, HSD17B7, EPHB4, MSANTD4, RASSF2, MED20,
CFAP418, SNORD138, ACTB, DCUN1D1, EMC9, KIAA1191, NDEL1, HNRNPA1, HSPB1, FOXA1, RFTN2, C8orf44-SGK3, TASOR2, DBX1, RPL6, EDEM1, MIR4663, ADISSP, ENDOV, ENOX2, ENTPD2, METTL26, MCUB, FKBP4, EIF4G2,
PYCARD, BAX, NACA2, SLC15A2, CPA3, RAB34, CALB1, C19orf53, HIP1R, LARP7, H2BC26, FAM13A, PTGDR, BICRA, ARMH3, IL19, ITIH4, LOC100128164, DNAJB4, SH3BGRL, ITPK1, ADA, MNT, NAA11, SC5D,
ACTR3B, QARS, AHI1, PAPPA, CCDC57, CUTC, MIR1182, LPCAT2, LOC100129361, SNORD50A, PXMP4, BORCS7, SNAPC4, NDUFC2, INTS6L, EXOSC2, PIGF, RNF216P1, MIR4709, ATP1A1-AS1, PIR-FIGF, BAHCC1, PIAS2, AIF1L, KHNYN,
GOLIM4, DHRS1, PGGHG, NCKAP5, FGF2, ITGB4, BIVM-ERCC5, SIM2, NTRK1, CTNND1, GLE1, ICA1L, DGKA, POLR1D, GLRA3, ANXA2R, MKS1, H3C7, RANBP6, MAP4K3, RLF, ABCF2, NSUN3, COX4I1, ANKRD33B,
CSTA, HSPA6, CHERP, CCZ1, DCLRE1B, KCTD2, MTMR2, CDK18, NPRL2, B4GALT3, MIR4792, DDX31, EXOC3-AS1, RASGRP1, LZTR1, SNORA71E, CEBPB, COXFA4L2, HIRA, SLC25A44, GLIPR1L1, MIR570, RNF19A, BCR, RAB35,
PLPP1, SDC1, PARP1, ATMIN, HERC2P2, AACS, HECTD4, FGGY, SNHG11, PPIP5K2, GSE1, SLC13A1, LOC100505795, CCSAP, P3H3, C1orf74, PCGF6, ATR, NOPCHAP1, FLOT2, MIR3973, PAPOLG, DCUN1D4, RAB6A, PPCS,
CDKL1, CLIC1, PTHLH, PCSK1N, KIF24, AKT1, CRY2, CPSF1, PDZRN3, DMAP1, ACACA, FHL5, REST, LCA5L, HSPA4, IL17RA, PCDHGA1, CEBPE, MIR623, DRC2, ANKRD53, CCDC148, IPMK, ARPC3, RNF125,
PSMB1, LRRC8C, CLYBL, GTF3A, GNB1L, EPHA3, KREMEN1, CAB39, PPP2R5E, CCNG2, DNAH11, SPMIP4, C18orf32, PGM2L1, NXT1, GSTZ1, FCHO1, MAP3K21, SLC38A9, NAPB, ATXN7L3B, H3C12, HRAS, CAMSAP2, NUDT22,
BCL11B, DDX46, PLEKHH2, LOC100132111, RAB3A, DNM2, FAM20B, KMT2B, PMF1, RBM42, ITSN1, CLPTM1L, COX6B1, CTNNBL1, GPRASP2, CCDC74A, CYB5D1, BET1, MBD5, POLD4, GSTA4, PPP1R3E, BMX, CSNK1A1, ATP5PD,
POLM, C21orf91, MAST1, ITPKC, C4orf51, LSM14A, JOSD1, CLK3, LCOR, PPP6R2, GPRC5C, SCARNA20, NDST4, BCL2L11, SLC25A19, CHRNA6, FJX1, DUS2, GCNT4, PDZD9, MGAT2, NAGK, BBOF1, SCAMP4, HNRNPA0,
LYPD6, SNORA21, PTPN3, MAP4K5, HAP1, KLHL33, RPS7, KRIT1, CPED1, OSTM1, ATP7B, LNP1, SLC12A9, RTN2, ENTREP3, PSMG2, C2CD2L, EOGT, FANK1, SHMT1, SAGE1, CWF19L1, MCC, RPL36, ENTPD5,
RNF138, ALYREF, KIAA0930, SLC30A9, ADAMTS7, CGN, LOC652276, NUDC, ANKRD36, PEG3, ASB7, SERBP1, FAM168B, NHSL1-AS1, LSM14B, MYO18A, GALE, CLPP, CREB1, MIR4466, MIR4499, ANKRD36B, GPR176, FRK, NAT10,
ELOVL7, IRS1, PIKFYVE, CDK5, PRCC, ENO3, SIRAL1, ITGA1, KLHL17, MAP10, KATNB1, ANKRD27, AAGAB, FPGT-TNNI3K, ANP32E, PCDHB11, ERAL1, MCMBP, SMCO4, S100A1, KMT2D, HTRA2, NNAT, NGDN, ESRRA,
LDLRAD3, CD1A, FBXO25, ARHGEF26-AS1, DDX28, AZI2, MYH7B, FAM219B, PPIB, N4BP2L1, FAM111A, DPCD, METTL21A, LRRC40, EP300, MIGA2, EML5, H2BC4, LOC100507156, MIR4690, ADI1, POLA2, KIF14, KRT35, LEPROT,
NDUFAF8, SLC38A8, SH2B3, PARP4, AKAP8L, FMNL2, CIITA, NBPF10, RBM4, HP1BP3, CAPN8, MSX1, C1orf52, P3H1, SNAI2, DNASE1L3, SLC41A1, SLC35E1, SERP1, CCDC127, RWDD2A, HES4, CLCN4, DHRS9, PAXBP1,
GABRQ, CHAC1, MOB3B, NPPA-AS1, SESTD1, PAN3, DHCR24, ETV4, MAEA, PIK3R2, LOC654342, CLMP, CSGALNACT1, ANKRD20A4P, ADCY7, NSL1, DIPK2A, HMGN3, BCL10, DECR2, DBF4, PHYH, PDZD11, SCARB2, LINC00244,
PRELID3A, CCNC, JPH4, KRT23, CEP350, CRISPLD2, PPIL3, ABCB7, NEFH, RNF213, SCAMP1, SNORD50B, MIR4703, HSPB8, LINC02693, ALG5, MIR193A, FAM193B, DCUN1D2, GREM2, H4C8, RB1, EDA2R, MAFA, MS4A14,
KCNRG, RCHY1, IL15, CYP39A1, CAMK2N2, MRAP2, HNRNPM, ITFG2, PCSK1, GGCT, AKR1B1, LOC100130705, DEPDC1, BCAP31, CMAHP, DLG4, OIP5-AS1, GABRR3, RBPMS2, HSBP1, DISP1, SNORA74B, ARRDC3, AIP, ETS2,
C1R, GPS2, CCNE2, SNORA24, MPV17, EFCAB13, FLNC, FCF1, SAV1, CUL5, RAB10, KAT2B, CCM2, BNC2, MCTS2, LOC100130451, CFAP68, SLC9A6, COBLL1, OXNAD1, HPS4, PTPN22, PPY, MIR425, CBY1,
MAIP1, SLC37A2, IL22RA1, RTN4RL2, BORCS8, ANKRD33, RPS23, RABGGTB, SLC35A1, HERC6, GARRE1, LHX4, MXD1, PWWP2A, FAM66C, C17orf58, MAX, PLCG2, LARS1, MIR3687-1, RPS19BP1, C5orf63, MIR4263, NPTXR, ADRA1A,
RBMS1, HBEGF, MAD2L2, ARL5A, MIR3119-2, CKLF, SLC38A10, OAS3, SKP2, ILK, NUB1, CPT2, RRAD, CLUL1, CCDC80, H4C2, FAM174C, SLC2A11, MIR4423, PRNP, CT83, DEAF1, SNORA37, PLEKHA7, RBM14-RBM4,
MRPL54, SERTAD4, ERCC6L, LYNX1, MAPK8IP1, KRT14, MIR2277, ACTR1B, LENG8, LOC283731, CFAP92, GOSR2, DDX27, FTO, MLEC, OSBPL10, CARNMT1, ECHDC1, SCAMP3, BRIX1, BRK1, ARMH4, MADD, SCARNA13, IFNG,
MRPS10, ATF6B, KIAA1958, SLC37A3, ATAD3B, PALM2AKAP2, CCDC86, PDXP, HNRNPAB, JMJD6, PDIA5, SIX2, PTPRVP, SLC9B2, ATP10D, RFX8, DNAJC30, SERPINA4, MAOA, ARRDC2, CNP, HERC4, CFAP91, CRIP3, SMIM29,
RTRAF, ABL2, DNAJA4, FANCF, EFR3B, RBIS, DMXL2, CREB3L2, PPP3R1, PUS1, PPM1J, RIPK2, AMN1, MX2, GTF2H3, MGRN1, MIR374B, PLGRKT, CEP78, LIN9, DRC3, PARP3, PINK1, CDH2, CYTH3
